microRNA set: asialoglycoprotein receptor activity (GO:0004873)
Species: Homo sapiens
Database: miEAA, GO Annotations indirect mature

microRNAs (48):
hsa-miR-92a-3p, hsa-miR-1910-3p, hsa-miR-424-5p, hsa-miR-1276, hsa-miR-1294, hsa-miR-4677-3p, hsa-miR-195-5p, hsa-miR-451b, hsa-miR-6769a-3p, hsa-miR-4673, hsa-miR-16-5p, hsa-miR-6511a-5p, hsa-miR-25-3p, hsa-miR-15b-5p, hsa-miR-92b-3p, hsa-miR-4446-3p, hsa-miR-4741, hsa-miR-4675, hsa-miR-4468, hsa-miR-4288, hsa-miR-548aw, hsa-miR-632, hsa-miR-6838-5p, hsa-miR-3120-5p, hsa-miR-6847-5p,
hsa-miR-346, hsa-miR-6828-3p, hsa-miR-7974, hsa-miR-4695-5p, hsa-miR-137-3p, hsa-miR-2467-3p, hsa-miR-4645-5p, hsa-miR-32-5p, hsa-miR-3133, hsa-miR-527, hsa-miR-5695, hsa-miR-518a-5p, hsa-miR-767-3p, hsa-miR-497-5p, hsa-miR-15a-5p, hsa-miR-363-3p, hsa-miR-3197, hsa-miR-4721, hsa-miR-367-3p, hsa-miR-4316, hsa-miR-4514, hsa-miR-4692, hsa-miR-5586-3p
